GO term: prostaglandin secretion
Species: Mus musculus
Database: Gene Ontology annotations
Description: The regulated release of a prostaglandin, any of a group of biologically active metabolites which contain a cyclopentane ring, from a cell or a tissue.
Identifier: GO:0032310
Parent terms: is a prostaglandin transport; is a signal release; is a icosanoid secretion; is a lipid export from cell
Aspect: biological process
Evidence codes: IEA electronic annotation; IMP mutant phenotype; ISO sequence orthology; ISS sequence or structural similarity

Genes annotated directly (4):
- Abcc4 (ATP-binding cassette, sub-family C member 4): acts upstream of or within, ISO PMID:25173977
- Lep (leptin): involved in, ISS; IEA; ISO
- Nos2 (nitric oxide synthase 2, inducible): involved in, ISS; IEA; ISO
- Ptgs2 (prostaglandin-endoperoxide synthase 2): acts upstream of or within, IMP (has input prostaglandin E2) PMID:32484881
